# X-Linked Mental Retardation with Isolated Growth Hormone Deficiency

Organism: Rattus norvegicus
Source: Rat Genome Database disease ontology annotations
Evidence codes: ISO sequence orthology

Genes annotated directly (1):
- Sox3 (SRY-box transcription factor 3): ISO PMID:12428212

Identifier: DOID:9004048
Synonyms: X-linked mental retardation with growth hormone deficiency
Parent terms: is a isolated growth hormone deficiency; is a X-Linked Intellectual Developmental Disorders
